# Meckel syndrome 5

Organism: Xenopus laevis
Source: Alliance of Genome Resources disease annotations
Evidence codes: IEA electronic annotation

A Meckel syndrome that has material basis in an autosomal recessive mutation of the RPGRIP1L gene on chromosome 16q12.2.

Associated genes (1):
- rpgrip1l.L (RPGRIP1-like L homeolog): implicated via orthology, IEA based on RPGRIP1L (Hsa)

Identifier: DOID:0070119
Synonyms: Meckel-Gruber syndrome, type 5; Meckel syndrome type 5; MKS5
Parent terms: is a Meckel syndrome; is a polycystic kidney disease; is a Encephalocele
